# Distal stem cell, Epithelium

Organism: Homo sapiens
Source: CellMarker 2.0
Tissue: Epithelium
Condition: normal

Marker genes (3):
- SMOC2 (SPARC related modular calcium binding 2): experiment (PMID 33406409)
- PTGDR (prostaglandin D2 receptor): experiment (PMID 33406409)
- LEFTY1 (left-right determination factor 1): experiment (PMID 33406409)

Papers: Spatiotemporal analysis of human intestinal development at single-cell resolution. Cell 2021 (PMID 33406409)
